SLC29A2 (Homo sapiens): relations recorded in curated interaction databases

SLC29A2 interacts with ALOX5AP (IntAct/BioGRID) [PMID 32296183]; ARF6 (BioGRID) [PMID 34079125]; CANX (BioGRID) [PMID 35271311]; CBL (BioGRID) [PMID 15337528]; CD81 (IntAct) [PMID 32900848]; CERS3 (IntAct/BioGRID) [PMID 32296183]; CERS4 (IntAct/BioGRID) [PMID 32296183]; CREB3 (IntAct/BioGRID) [PMID 21516116]; ERGIC3 (IntAct/BioGRID) [PMID 32296183]; GJA4 (IntAct/BioGRID) [PMID 32296183]; GPR152 (IntAct/BioGRID) [PMID 32296183]; HRAS (BioGRID) [PMID 30639242]; KRAS (BioGRID) [PMID 30639242]; LAPTM4B (IntAct/BioGRID) [PMID 32296183]; NGF (BioGRID) [PMID 18596692]; NTF3 (BioGRID) [PMID 18596692]; NTRK3 (BioGRID) [PMID 19953569]; PLPP5 (IntAct/BioGRID) [PMID 32296183]; SERINC2 (BioGRID) [PMID 32296183]; SLC10A1 (IntAct/BioGRID) [PMID 32296183]; SLC10A6 (IntAct/BioGRID) [PMID 32296183]; TMEM237 (IntAct/BioGRID) [PMID 32296183]; TMEM242 (IntAct/BioGRID) [PMID 32296183]; TMEM33 (IntAct/BioGRID) [PMID 32296183]; TMEM86B (IntAct/BioGRID) [PMID 32296183].
SLC29A2 interacts with TMX2 (IntAct/BioGRID) [PMID 32296183]; TNFRSF10C (BioGRID) [PMID 33961781]; TOP3B (BioGRID) [PMID 35748872]; UBQLN1 (IntAct/BioGRID) [PMID 25416956]; UBQLN2 (IntAct/BioGRID) [PMID 32296183].